microRNA set: regulation of defense response to virus by host (GO:0050691)
Species: Homo sapiens
Database: miEAA, GO Annotations indirect mature

microRNAs (255):
hsa-let-7a-5p hsa-let-7b-5p hsa-let-7c-5p hsa-let-7d-5p hsa-let-7e-5p hsa-let-7f-5p hsa-let-7g-5p hsa-let-7i-5p hsa-miR-106a-3p hsa-miR-106b-5p hsa-miR-1178-3p hsa-miR-1200 hsa-miR-122-5p hsa-miR-1236-3p hsa-miR-1252-5p hsa-miR-1255a hsa-miR-1255b-2-3p hsa-miR-1255b-5p hsa-miR-125a-5p hsa-miR-125b-5p hsa-miR-1277-3p hsa-miR-1297 hsa-miR-130a-3p hsa-miR-130a-5p hsa-miR-130b-3p
hsa-miR-140-5p hsa-miR-141-5p hsa-miR-143-5p hsa-miR-1470 hsa-miR-149-5p hsa-miR-151a-3p hsa-miR-17-5p hsa-miR-1827 hsa-miR-18a-5p hsa-miR-1911-5p hsa-miR-1915-3p hsa-miR-192-5p hsa-miR-197-5p hsa-miR-1976 hsa-miR-19a-3p hsa-miR-19a-5p hsa-miR-19b-3p hsa-miR-204-3p hsa-miR-205-3p hsa-miR-20a-5p hsa-miR-20b-5p hsa-miR-21-5p hsa-miR-210-5p hsa-miR-215-5p hsa-miR-224-3p
hsa-miR-2278 hsa-miR-23a-3p hsa-miR-23b-3p hsa-miR-23c hsa-miR-24-3p hsa-miR-25-3p hsa-miR-2682-5p hsa-miR-26a-5p hsa-miR-26b-5p hsa-miR-29a-3p hsa-miR-29b-3p hsa-miR-300 hsa-miR-301a-3p hsa-miR-301b-3p hsa-miR-3116 hsa-miR-3132 hsa-miR-3135b hsa-miR-3140-3p hsa-miR-3154 hsa-miR-3155a hsa-miR-3155b hsa-miR-3173-3p hsa-miR-3182 hsa-miR-3185 hsa-miR-3190-5p
hsa-miR-3192-5p hsa-miR-320a-3p hsa-miR-335-3p hsa-miR-340-3p hsa-miR-34a-5p hsa-miR-34b-5p hsa-miR-34c-5p hsa-miR-3529-5p hsa-miR-3612 hsa-miR-3613-3p hsa-miR-3616-5p hsa-miR-3652 hsa-miR-3658 hsa-miR-365a-3p hsa-miR-365b-3p hsa-miR-3666 hsa-miR-3679-3p hsa-miR-3688-3p hsa-miR-3689d hsa-miR-3690 hsa-miR-374a-5p hsa-miR-376a-3p hsa-miR-377-5p hsa-miR-379-5p hsa-miR-381-3p
hsa-miR-3926 hsa-miR-3927-3p hsa-miR-3934-3p hsa-miR-412-3p hsa-miR-4254 hsa-miR-4279 hsa-miR-4295 hsa-miR-4300 hsa-miR-4314 hsa-miR-4324 hsa-miR-4426 hsa-miR-4430 hsa-miR-4434 hsa-miR-4450 hsa-miR-4458 hsa-miR-4463 hsa-miR-4465 hsa-miR-4476 hsa-miR-4496 hsa-miR-4499 hsa-miR-449a hsa-miR-449b-5p hsa-miR-449c-5p hsa-miR-4500 hsa-miR-4516
hsa-miR-4524a-3p hsa-miR-4531 hsa-miR-4533 hsa-miR-4534 hsa-miR-4537 hsa-miR-454-3p hsa-miR-455-3p hsa-miR-4635 hsa-miR-4646-5p hsa-miR-4647 hsa-miR-4650-3p hsa-miR-4659a-3p hsa-miR-4659b-3p hsa-miR-4662a-3p hsa-miR-4662a-5p hsa-miR-4662b hsa-miR-4667-3p hsa-miR-4667-5p hsa-miR-4670-3p hsa-miR-4676-5p hsa-miR-4684-5p hsa-miR-4700-5p hsa-miR-4709-3p hsa-miR-4722-3p hsa-miR-4729
hsa-miR-4749-3p hsa-miR-4777-5p hsa-miR-4793-3p hsa-miR-484 hsa-miR-485-3p hsa-miR-487a-5p hsa-miR-487b-5p hsa-miR-504-3p hsa-miR-505-3p hsa-miR-505-5p hsa-miR-508-3p hsa-miR-5089-5p hsa-miR-5093 hsa-miR-5186 hsa-miR-5187-5p hsa-miR-518d-5p hsa-miR-518e-5p hsa-miR-518f-5p hsa-miR-5191 hsa-miR-519a-3p hsa-miR-519a-5p hsa-miR-519b-3p hsa-miR-519b-5p hsa-miR-519c-3p hsa-miR-519c-5p
hsa-miR-519d-3p hsa-miR-520c-5p hsa-miR-520g-5p hsa-miR-522-3p hsa-miR-522-5p hsa-miR-523-5p hsa-miR-526a-5p hsa-miR-539-3p hsa-miR-544b hsa-miR-548ae-3p hsa-miR-548ah-3p hsa-miR-548aj-3p hsa-miR-548am-3p hsa-miR-548aq-3p hsa-miR-548c-3p hsa-miR-548j-3p hsa-miR-548s hsa-miR-548x-3p hsa-miR-5582-3p hsa-miR-5591-5p hsa-miR-5692a hsa-miR-5693 hsa-miR-5698 hsa-miR-5700 hsa-miR-5703
hsa-miR-573 hsa-miR-575 hsa-miR-580-5p hsa-miR-586 hsa-miR-6086 hsa-miR-6090 hsa-miR-619-3p hsa-miR-619-5p hsa-miR-6499-3p hsa-miR-650 hsa-miR-6506-5p hsa-miR-6507-5p hsa-miR-6513-3p hsa-miR-6516-5p hsa-miR-660-3p hsa-miR-665 hsa-miR-6726-5p hsa-miR-6727-3p hsa-miR-6747-3p hsa-miR-6754-3p hsa-miR-6755-5p hsa-miR-6758-5p hsa-miR-6764-5p hsa-miR-6771-3p hsa-miR-6795-3p
hsa-miR-6804-5p hsa-miR-6826-3p hsa-miR-6827-3p hsa-miR-6827-5p hsa-miR-6831-5p hsa-miR-6832-5p hsa-miR-6837-3p hsa-miR-6849-3p hsa-miR-6851-5p hsa-miR-6856-5p hsa-miR-6857-5p hsa-miR-6858-3p hsa-miR-6875-3p hsa-miR-6876-5p hsa-miR-6880-5p hsa-miR-6882-5p hsa-miR-6887-3p hsa-miR-6891-5p hsa-miR-744-3p hsa-miR-7703 hsa-miR-7847-3p hsa-miR-7851-3p hsa-miR-8062 hsa-miR-8082 hsa-miR-8089
hsa-miR-891a-3p hsa-miR-920 hsa-miR-93-3p hsa-miR-93-5p hsa-miR-98-5p
